Structure: command interneuron
Species: Caenorhabditis elegans
Database: WormBase anatomy annotations
Description: a type of interneurons whose synaptic output represent a “final common pathway” to motor neurons. The synaptic activities of command interneurons lead directly to the control of locomotion.
Identifier: WBbt:0007804
Parent terms: is a interneuron
Child terms with annotated genes: PVC (597); AVB (591); AVA (1268); AVD (764); AVE (962)
Further genes annotated only to more specific terms: 2176

Genes expressed here (2):
- rab-6.2 (Ras-related protein rab-6.2): WBPaper00040563
- sol-2 (CUB domain-containing protein): WBPaper00041519
